# positive regulation of CD4-positive, alpha-beta T cell proliferation

Organism: Rattus norvegicus
Source: Gene Ontology annotations
Aspect: biological process
Evidence codes: ISO sequence orthology; ISS sequence or structural similarity

Any process that activates or increases the frequency, rate or extent of CD4-positive, alpha-beta T cell proliferation.

Genes annotated directly (2):
- Cd81 (Cd81 molecule): involved in, ISS; ISO
- Irgm (immunity-related GTPase M): involved in, ISS; ISO

Genes annotated directly: involved in, ISO (4):
Cd55, Lgals5, Tgfbr2, Xcl1

Identifier: GO:2000563
Parent terms: is a positive regulation of alpha-beta T cell proliferation; is a positive regulation of CD4-positive, alpha-beta T cell activation; is a regulation of CD4-positive, alpha-beta T cell proliferation
Regulates: positively regulates CD4-positive, alpha-beta T cell proliferation
